Organism: Homo sapiens
Source: miEAA, NPInter mature

microRNAs (6):
hsa-miR-34b-3p, hsa-miR-141-3p, hsa-miR-548o-3p, hsa-miR-200a-3p, hsa-miR-548x-3p, hsa-miR-607

microRNA set: ALKBH8
